# loratadine

Organism: Homo sapiens
Source: DSigDB
Evidence: approved drug, ChEMBL activity

Targets (8):
- CYP2C19 (cytochrome P450 family 2 subfamily C member 19): Potency 398.1 nM
- CYP2C9 (cytochrome P450 family 2 subfamily C member 9): Potency 15848.9 nM; AC50 15848.9 nM
- CYP2D6 (cytochrome P450 family 2 subfamily D member 6 (gene/pseudogene)): Potency 31622.8 nM
- GMNN (geminin DNA replication inhibitor): Potency 23109.3 nM
- HIF1A (hypoxia inducible factor 1 subunit alpha): Potency 15848.9 nM
- MAPK1 (mitogen-activated protein kinase 1): Potency 19952.6 nM
- NPSR1 (neuropeptide S receptor 1): Potency 7943.3 nM; Potency 12589.3 nM
- TSHR (thyroid stimulating hormone receptor): Potency 39810.7 nM
